Set: Copula pyramidis
Species: Mus musculus
Database: Enrichr library Allen Brain Atlas
Set type: genes expressed above or below the brain average in a brain structure
Resource: http://www.brain-map.org/

Up-regulated or higher (301):
Paqr6, Fam117a, Phactr4, Slc31a1, Krt26, Ffar2, Cdc25a, Rbl2, Phc2, Mlph, Nrm, Pi16, Rilp, Ankrd22, Pcgf2, Lrrc18, Il16, B9d1, Tube1, Acot2, Ptprc, Tmem145, Pcgf5, Tada2a, Mybpc3,
Rhod, Git2, E2f5, Slc22a4, Atp2a3, Rnf112, Grid2, Als2, Kl, Zfp687, CLCA4, Or4c3, Gdf10, Fbxo24, Cdh3, Krt40, Psd2, Prc1, Phf8, Fmod, Slc16a9, Fgf7, Ptprm, Prex2, Gng13,
Serpinh1, St8sia2, Metrn, Cherp, Pon3, Ptges3l, C18ORF25, Fitm1, LOC100507656, Fcgrt, C17ORF97, Exph5, C16ORF95, Stap2, C2ORF82, Rusc1, Rgl3, Krt5, Ntn3, Tifa, Ascc3, Icmt, Galnt13, Slc26a1, Nobox,
Rfx4, Erc1, Tmem225, Spata22, Elmod3, Pbk, C10ORF128, Nkain4, Mto1, Ptch1, Cdh15, Hbegf, Gprc5c, Rab3d, Zan, Dpf3, Slc4a4, Vav3, Grm4, Casq2, Kcnk1, Dll4, Mat1a, Ly6d, Prdm14,
Ap1m2, Dusp5, Enam, Acacb, Atn1, Cnksr3, Or51b6, Arsi, Lypd5, Foxd4, Rprd1b, Neurod1, Abcc4, Adgre5, Tjp2, Zcchc4, Dnajc12, Cep76, Hepacam, Chd7, Cep295nl, Taf4b, Cdh5, Iqcf5, Scnm1,
Snrnp200, Iglon5, Dnajc3, Trat1, Hsd11b1, Spem1, Wnt3, Syne1, S100g, Lhx1, Ubn2, Cblif, Krt39, Itgb2, Grin2c, Zic1, Ildr1, Trpc3, Glipr1l2, Cdkn1b, Hey2, Sox14, Casr, Tatdn3, En2,
Robo4, Dgkd, Dap, Piwil4, Zbtb44, Arhgap31, Klk4, Zmiz1, Astn2, Col18a1, Hoxc9, Slc24a5, Morc4, Coro2b, Batf2, Cry1, Il1rl2, Slc9a3, Serpinb9, Rdh11, Gabpb2, B3gnt5, Ccna1, KIAA2026, Taf9b,
Papolb, Lgi4, Pcdhga9, Timp4, Acadsb, Mtus1, Fam107a, Dusp10, Clec14a, Msx1, Golt1a, Tas2r146-ps1, Syde1, Treml1, Cenpp, Scaf11, Fndc8, Ms4a1, Taf1c, Hcn4, Pfas, C11ORF70, Slc1a6, Hipk2, St3gal2,
Stk17b, Pycr1, Chn2, Dao, Btg1, Ghrh, Adam32, Prdm16, Plch2, Gpat3, Etv4, Cadm3, Ceacam1, Grik4, Cldn1, A2m, Cldn14, Itgal, Max, Mapkbp1, Htr5a, Runx1t1, Atp2b3, Qtrt2, Asph,
Brms1, B3galnt2, Ctsz, KRTAP13-2, Ace, Impdh1, Wfdc2, Appl2, Il17d, Pde5a, Mmp25, R3hdml, Phldb2, Mpzl1, Plxdc1, Nfe2l3, Pitpnm1, Sned1, Reln, Adam2, Zfp12, Isx, Pkp3, Smarcd2, Itpripl2,
Pcolce, Zic2, C20ORF173, Exoc3l2, Tcn2, Nfe2, Spast, Kcnn3, Specc1, Hyls1, Cdc42ep4, Fzd4, Arap1, Ift140, Slc24a1, Stk36, C1ORF21, Lfng, Slc20a2, Pcp2, Sumo3, Upk3b, Aff1, C3ORF58, Zfp518a,
Icam1, C4ORF51, Zfp36l1, Kcnt1, Lrrc52, Optc, Ablim1, C14ORF39, Vim, Selenom, Mmp24, Snrk, Cd300a, Odf2, Unk, Arhgap5, Abcb10, Hbp1, Dnm3, LOC101929469, Or1m1, Ankrd60, Fam107b, Cbll1, Cbln1,
Bnc1

Down-regulated or lower (300):
Mycbp2, Dync1h1, Zfp280d, Zwint, Ddx39a, Cer1, Cbln2, Disp2, Ptprn, Ppp1r9a, Ankrd46, Slc6a7, Shoc2, Rab3c, Eid3, Polb, Cacnb3, Pcsk1n, Rpl8, Mrpl4, Adcy2, Galnt14, Zfp365, Hsd17b10, Creld1,
Pafah1b2, Epm2aip1, Atg13, Espl1, Apc2, Dnajc21, Adcyap1r1, Dhx9, Hectd2, Cyc1, Scn3b, Lmtk3, Usp11, Erp44, Thap4, Cdc7, Tmem179, Esd, Rab27b, Sgsm1, Rab3gap1, Hap1, Zmym3, Tubg2, Isca1,
Mdh2, Syt13, Sez6l2, Tcea2, Ylpm1, Mospd3, Dync1li1, Csnk1e, Akap11, Use1, Dhx30, B3galnt1, Ccdc124, Sgsm2, Psmb4, Rpl30, Atp6v1a, Sfxn3, Stx17, Cdh13, Cct5, Keap1, Exosc2, Col6a2, Ube2o,
Slc25a12, Yipf5, Eif3i, Pcdh11x, Psmb5, Lrrc7, Olfm2, N4bp2l2, Pfkl, Nsf, Atp6v1b2, Ogfod1, Arpc1a, Stard4, Fbxo44, Cops6, Spryd3, Sox12, Wrnip1, Tubgcp3, Prr12, Kdm4b, Thoc3, Atp11b, ZNF358,
Rpl27a, Fstl5, Ttc14, Dusp26, Smap2, Frat1, Rasgrf2, Rps14, Wdr6, Map6d1, Tbc1d13, Rpl5, Vgf, Stmn1, Bscl2, Rpap3, Camk2d, Cstf2, Cox7a2l, Megf8, Sult4a1, Agpat4, Grid1, Rab2a, Bin1,
Dvl1, Crtac1, Flii, Pgam1, Srsf3, Swi5, Eipr1, Wnt8a, Bex3, Stx1a, Prmt2, Chd5, Eef1b2, Marcksl1, Anapc4, Ids, Rpl6, Aarsd1, Zdbf2, Dbn1, Flot2, Atp13a2, Gramd1a, Ncald, TUBA3E,
Tceal6, Ftsj3, Csmd3, Fam50a, Ppia, Uchl1, Ptp4a3, Sumo1, Fkbp3, Armcx2, Cpne6, Tppp, Fbxw11, Htr1a, Mrps26, Uqcrc1, Rpl23, Nsfl1c, Nipal3, Dohh, Etnk1, Sdf4, Arhgef1, Dpysl2, Ppp1r14c,
Brd8, Pak3, Enah, Prelid1, Cit, Hyal1, Slc35a1, Nin, Hsph1, Txndc5, Atp6v1e1, Hdac11, Mapk9, Zfp410, Rps21, Exosc5, Ube2k, Mapk8ip3, Rtn3, Snurf, Ly6h, Col25a1, Psd, Hk1, Mapt,
Stx7, Dynll1, Cyb5b, Ndn, Magee1, Abhd14b, Cdh10, Ndufb9, Comt, Ripply3, Dbnl, Trp53bp1, Stx12, Syn1, Ppfia3, Mis12, Ipo9, Stk32c, Rpl37a, Marchf6, Amph, Ccdc28a, Mtmr6, Trappc6b, Tcf25,
Commd10, Erbb4, Zfyve16, Eml2, Ralyl, Prkar1b, Rab6a, Col16a1, Myl6, Ipo4, Ica1l, Tsc22d1, Dct, Nop56, Dctn3, Slc25a11, Stau2, Gps1, Lta4h, Cpne5, Asphd2, Kansl1, Wdr47, Anapc2, Pi4ka,
Pnma8b, Tubb2a, Prickle2, Cacna2d1, St8sia3, Fdps, Fscn1, Fbxo3, Ttc3, Akt1, Pam, Atl1, Tro, Hnrnpd, Kifc2, Hdac3, Usp22, Evl, Lrrc45, Pld3, Snapc1, Atp8b2, Cmas, KIAA1467, Kcnt2,
Prkar2b, Pdlim7, Stard3nl, Hirip3, Sh3glb2, Fgf3, Pla2g6, Ankrd10, Ap2m1, Rps23, Spcs2, Naca, Bccip, Dpf1, Coq7, Cd1d1, Dynlrb1, Hbs1l, Nat8l, Trpc4ap, Fto, Noc3l, Cox7a2, Rps11, Spock2
